TAS2R13 (Homo sapiens): relations recorded in curated interaction databases

TAS2R13 interacts with CDC20 (BioGRID) [PMID 20064487]; FZR1 (BioGRID) [PMID 20064487].